Rab protein signal transduction (GO:0032482)
Saccharomyces cerevisiae, YeastEnrichr library GO Biological Process 2018

Set type: genes annotated to a Gene Ontology biological process

Genes (13):
SEC4, TEM1, VPS21, YHR022C, YPT1, YPT10, YPT11, YPT31, YPT32, YPT52, YPT53, YPT6, YPT7
